# EMX1 (empty spiracles homeobox 1)

Organism: Homo sapiens
Source: TFLink, small- and large-scale evidence

Targets (200):
ACAA1, AKAP3, ANK3, ANKMY2, ANKRD13A, ANKRD17, ARL6IP5, ARPC4, ARPC4-TTLL3, ARRDC3, ATAD2B, ATF7IP, ATP8A1, ATPSCKMT, BABAM2, BCL6, BZW2, C21orf91, C4orf33, C6orf62, CALM1, CALM2, CALM3, CAPZA2, CCDC192,
CCDC59, CCDC91, CCNI, CCT5, CD164, CDC14B, CDC42SE2, CDH11, CDIPT, CDK17, CENPE, CENPP, CFAP96, CLRN3, COL4A2, COMMD6, COPS5, COQ5, COXFA4, CPSF2, CSNK2A1, CSPP1, CWC27, DBNL, DIPK1A,
DLG1, DNAAF3, DNAJB14, DOHH, DPM1, DUT, E2F7, EED, EGF, EIF3B, EIF4A2, ELF1, EPB41L2, EPS8, ERAP1, ERC1, EVI5, FAM53C, FBXO38, FERRY3, FEZ2, FLCN, FLVCR1, FNBP4, FRYL,
FUS, GEN1, GET3, GLIPR1L2, GOLGA5, GOPC, GRIPAP1, GYS2, H3C1, HEXIM1, HIBCH, HMGCR, HS2ST1, IFT52, IL23R, INAVA, INTS13, KBTBD2, KIAA1143, KLF5, LAMTOR5, LARP4, LIN54, LRIG2, LRPPRC,
LRRC41, LRRC57, LSG1, LYSMD3, MAPK10, MAPK6, MARCOL, MAST4, MCCC2, MCM3, MFSD11, MGRN1, MLH3, MOCS3, MRPS30, MYL12A, NDUFA9, NDUFB1, NET1, NFXL1, NIN, NNT, NOL8, NPM1, NR3C1,
NR6A1, PAPOLG, PDS5A, PEX39, PIF1, PIK3R3, PLGRKT, POLG, POLR1A, POLR1G, POM121, PPARG, PPP1R13L, PPP4R1, PRDM1, PRKCI, PRMT1, PRPF19, PRRC1, PSMC2, PTCD3, PTPRO, RAD51AP1, REG4, RFESD,
RNF185, ROCK2, RPL19, RPS19, RRAS2, RTN4, SAP30BP, SCAPER, SCFD1, SELENOF, SEMA3C, SERPINB10, SIRT4, SKAP2, SLC38A2, SMC3, SNX8, SOCS4, SP1, SPATS2L, SPRED2, SREK1IP1, SRI, SRSF2, SSH2,
STK31, SUCO, SYVN1, TADA3, TAF15, TAX1BP1, TEP1, TES, TIAL1, TRAPPC6B, TRIM31, UBE2A, UEVLD, UFSP2, ULK4, UQCRC2, UQCRH, USP3, USP34, VPS50, VTA1, WASF2, YAE1, ZBTB24, ZDHHC5
